congenital dyserythropoietic anemia type IVa
Mus musculus, Alliance of Genome Resources disease annotations

A congenital dyserythropoietic anemia characterized by ineffective erythropoiesis and hemolysis resulting in anemia and abnormal erythroblast morphology that has material basis in heterozygous mutation in the KLF1 gene on chromosome 19p13.13.

Identifier: DOID:0111400
Synonyms: ANEMIA, CONGENITAL, WITH HEREDITARY PERSISTENCE OF FETAL AND EMBRYONIC HEMOGLOBIN; CDA due to KLF1 mutation; CDAN4A; CDA, type IVa; congenital dyserythropoietic anaemia due to KLF1 mutation; congenital dyserythropoietic anemia due to KLF1 mutation
Parent terms: is a autosomal dominant disease; is a congenital dyserythropoietic anemia
Evidence codes: IEA electronic annotation

Associated genes (1):
- Klf1 (Kruppel-like transcription factor 1 (erythroid)): implicated via orthology, IEA based on KLF1 (Hsa)
